GO term: endoderm development
Species: Drosophila melanogaster
Database: Gene Ontology annotations
Description: The process whose specific outcome is the progression of the endoderm over time, from its formation to the mature structure. The endoderm is the innermost germ layer that develops into the gastrointestinal tract, the lungs and associated tissues.
Identifier: GO:0007492
Parent terms: is a tissue development; is a animal gross anatomical part developmental process
Child terms with annotated genes: endoderm formation (5)
Aspect: biological process
Evidence codes: IMP mutant phenotype; TAS traceable author statement

Genes annotated directly (4):
- srp (serpent): involved in, TAS PMID:10512197
- sisA (sisterless A): involved in, IMP PMID:10790394
- hkb (huckebein): involved in, IMP PMID:19463947
- GATAe (GATAe): involved in, IMP PMID:15680371

Further genes annotated to more specific terms (3):
- fkh (fork head)
- htl (heartless)
- Ubx (Ultrabithorax)
